# Autonomic neuropathy

Organism: Homo sapiens
Source: Enrichr library Jensen DISEASES
Set type: genes associated with a disease
Resource: http://diseases.jensenlab.org/

Genes (21):
DBH, ALB, ADAM8, NAA50, PPY, TAC1, NDUFA5, MAP6D1, GCG, PIANP, HBA2, CMTR2, REN, INS, TTR, CCK, MLN, HBA1, NPY, EPO, AKR1B1
